Organism: Rattus norvegicus
Source: Gene Ontology annotations
Aspect: molecular function
Evidence codes: ISO sequence orthology

Genes annotated directly (1):
- Sftpd (surfactant protein D): enables, ISO

GO term: galactomannan binding
Binding to galactomannan.
Identifier: GO:2001072
Parent terms: is a heteropolysaccharide binding
